# BIOCARTA_PARKIN_PATHWAY

Organism: Mus musculus
Source: MSigDB 2026.2.Mm, BioCarta pathways

Role of Parkin in the Ubiquitin-Proteasomal Pathway. The motor defects of Parkinson's disease are related to the loss of dopaminergic neurons in specific brain regions. Examination of these neurons in diseased tissue has revealed the presence of Lewy bodies, dense aggregates that include the protein alpha-synuclein. A genetic basis for most cases of Parkinson's disease has not yet been identified, but mutations in alpha-synuclein have been associated with at least one rare form of the disease, and mutations in another protein, the parkin gene, are associated with another inherited form of Parkinson's disease. Parkin is found in Lewy bodies along with alpha-synuclein and the parkin protein is an E3 ubiquitin ligase. Parkin appears to work in conjuction with ubiquitin activating (Uba)1, an E1 protein and the ubiquitin-conjugating (Ubc) enzymes UbcH7 and 8. The E1 delivers ubiquitin to the E2 in a cycle that creates an increasing chain of ubiquitin. The Parkin E3 ligates this onto substrates and so tags these proteins in normal cells, targeting them for destruction in the proteosome. One of the proteins that parkin normally targets for destruction is a specific O-glycosylated form of alpha-synuclein. Failure of parkin-mediated degradation of alpha-synuclein may be a key factor leading to the death of dopaminergic neurons. Another substrate of parkin is a GPCR-like protein called Pael-R that accumulates in the ER of affected cells and may cause neuronal cell death. The involvement of Parkin and alpha-synuclein mutations in genetic forms of Parkinson's suggest that failure of ubiquitination and protein degradation may be causative in other forms of Parkinson's. Questions remaining include the cause of the lack of effective ubiquitination in individuals lacking obvious genetic defects in this pathway and how to use this knowledge of ubiquitination and protein degradation in Parkinson's disease to identify therapeutic strategies.

Members (8):
Gpr37, Prkn, Septin5, Snca, Sncaip, Sumo1, Uba2, Ube2g2
